Compound: piracetam
Species: Homo sapiens
Database: DSigDB
Evidence: ChEMBL activity

Targets (1):
- GRIA1 (glutamate ionotropic receptor AMPA type subunit 1)
